Organism: Bos taurus
Source: Gene Ontology annotations
Aspect: biological process
Evidence codes: IEA electronic annotation; ISS sequence or structural similarity

Genes annotated directly (1):
- GPR183 (G protein-coupled receptor 183): involved in, ISS; IEA

GO term: dendritic cell homeostasis
The process of regulating the proliferation and elimination of dendritic cells such that the total number of dendritic cells within a whole or part of an organism is stable over time in the absence of an outside stimulus.
Identifier: GO:0036145
Parent terms: is a leukocyte homeostasis
